Organism: Homo sapiens
Source: Harmonizome dataset InterPro Predicted Protein Domain Annotations
Set type: protein domain
Association: protein-protein domain associations by sequence similarity to domain signatures
Measurement: association by computational motif search

Genes (14):
DNAH1, DNAH10, DNAH11, DNAH12, DNAH14, DNAH2, DNAH3, DNAH5, DNAH6, DNAH7, DNAH8, DNAH9, DYNC1H1, DYNC2H1

Set: Dynein heavy chain, P-loop containing D4 domain
Link: https://www.ebi.ac.uk/interpro/entry/IPR024317
